Lysosomal Transport (GO:0007041)
Homo sapiens, Enrichr library GO Biological Process 2026

Set type: genes annotated to a Gene Ontology biological process
Resource: http://www.geneontology.org/

Genes (49):
ALS2, ANKFY1, AP1G1, AP3M1, AP4M1, ARSB, ATG14, ATP13A2, BECN1, CCDC91, CLN3, EHD3, GAK, GCC2, GGA3, GRN, HGS, HGSNAT, HSPA1A, IGF2R, LAMP1, LAPTM5, LRP1, LYSET, M6PR,
NAGPA, NCOA4, NEDD4, NPC1, PCSK9, PIK3C3, PIK3R4, PSAP, RAB7A, RBSN, SCARB2, SNX16, SORL1, SORT1, SPTBN5, STBD1, TMEM106B, USE1, VPS4A, VPS51, VPS52, VPS53, VPS54, ZFYVE16
